Relations of Homo sapiens FIBP in curated interaction databases, through Pathway Commons

FIBP interacts with ADSL (BioGRID) [PMID 33961781]; AP4B1 (IntAct/BioGRID) [PMID 17353931]; APP (BioGRID) [PMID 21832049]; AVPR1B (BioGRID) [PMID 33961781]; BRD2 (BioGRID) [PMID 31753913]; BRD3 (BioGRID) [PMID 31753913]; BRD4 (BioGRID) [PMID 31753913]; C2CD5 (IntAct/BioGRID) [PMID 17353931, 26186194, 28514442, 33961781]; CABLES1 (IntAct/BioGRID) [PMID 26186194, 28514442, 33961781]; CABLES2 (IntAct/BioGRID) [PMID 26186194, 28514442, 33961781]; CD6 (BioGRID) [PMID 33961781]; CDK10 (BioGRID) [PMID 36736316]; CDK12 (BioGRID) [PMID 36736316]; CDK5 (IntAct/BioGRID) [PMID 23455922, 23602568, 25852190, 26186194, 28514442, 32707033 and 2 more]; CDK9 (BioGRID) [PMID 36736316]; CFTR (IntAct) [PMID 36012204]; CLEC2L (BioGRID) [PMID 17353931]; CSNK2A1 (HPRD) [PMID 12145206]; CSNK2B (HPRD) [PMID 12145206]; DAPK1 (IntAct/BioGRID) [PMID 29513927]; DLK1 (IntAct/BioGRID) [PMID 26186194, 28514442, 33961781]; DLL1 (BioGRID) [PMID 33961781]; DNM1L (BioGRID) [PMID 33961781]; EFNB1 (BioGRID) [PMID 33961781]; EIF6 (IntAct/BioGRID) [PMID 17353931].
FIBP interacts with FGF1 (BioGRID/HPRD) [PMID 9806903]; FGFBP1 (HPRD) [PMID 11509569]; GBA1LP (BioGRID) [PMID 33961781]; GEMIN4 (IntAct/BioGRID) [PMID 17353931]; GOLGA4 (BioGRID) [PMID 33961781]; GRAMD1C (IntAct/BioGRID) [PMID 26186194, 28514442, 33961781]; GSK3B (IntAct/BioGRID) [PMID 21900206]; IL13 (BioGRID) [PMID 33961781]; KCNE3 (BioGRID) [PMID 33961781]; LZTS2 (BioGRID) [PMID 29395067]; MALAT1 (BioGRID) [PMID 28973437]; MAPT (IntAct) [PMID 35063084]; MIF (IntAct/BioGRID) [PMID 17353931]; OGT (IntAct/BioGRID) [PMID 17353931]; PCNA (IntAct/BioGRID) [PMID 26496610]; PKNOX1 (IntAct) [PMID 35914814]; PRKN (BioGRID) [PMID 35256949]; RAC1 (BioGRID) [PMID 31871319]; RAC3 (BioGRID) [PMID 31871319]; RHOA (BioGRID) [PMID 31871319]; RHOD (BioGRID) [PMID 31871319]; RHOF (BioGRID) [PMID 31871319]; RHOH (BioGRID) [PMID 31871319]; RHOQ (BioGRID) [PMID 31871319]; RND2 (BioGRID) [PMID 31871319].
FIBP interacts with RNF32 (IntAct/HPRD) [PMID 16169070]; RPTOR (BioGRID) [PMID 25940091]; SAR1B (BioGRID) [PMID 33961781]; SLC5A6 (BioGRID) [PMID 33961781]; SNIP1 (BioGRID) [PMID 30404004]; SYT2 (BioGRID) [PMID 33961781]; TENM1 (BioGRID) [PMID 25648896]; TMEM94 (IntAct/BioGRID) [PMID 26186194, 28514442, 33961781]; TRIM67 (BioGRID) [PMID 36215168]; VSNL1 (BioGRID) [PMID 33961781]; WDFY2 (IntAct/BioGRID) [PMID 26186194, 28514442, 33961781]; ZCCHC10 (BioGRID) [PMID 33961781]; ZUP1 (BioGRID) [PMID 29576527].